Factor: RARG (retinoic acid receptor gamma) (part 2 of 2)
Species: Homo sapiens
Database: GTRD 20.06
Method: at least one ChIP-seq meta-cluster of the factor in the promoter, -1000 to +100 bp from the transcription start site

Bound genes, continued:
NAPRT, SNHG7, NKAIN4, PRSS22, AL160411.1, XPNPEP3, COPS8-DT, MIR4530, SRRM2-AS1, KMT5A, SCAP, HEXA-AS1, TEN1, RIOK3, MCL1, AMN, RNPEP, PMAIP1, H4C8, TMEM203, CHST15, HSF1, UBE2V1, MLST8, PRDM2,
BLVRB, IL15RA, IMPACT, PPP6R3, ORMDL1, PHKA2, CENPC, CAMK2B, HAR1B, MIR4521, CRPPA, PRKRIP1, PROM1, ENSG00000231188, PITPNA-AS1, NOP2, LRRC1, PSMA5, GREB1, VSIG10, MAF1, ENSG00000278050, TENT2, UNK, ENSG00000258793,
ZBTB40, KRIT1, PLPP1, ANKEF1, MIER1, PITX3, SNRPF, ENSG00000175170, ENSG00000256632, MINDY1, LRP3, TEX264, MIR635, RPL7L1, LINC02846, NQO1-DT, PPP1R13L, GOT1-DT, TTLL7-IT1, ATXN2L, FRMD3-AS1, ENSG00000270316, ENSG00000258622, MRPL20, NTAQ1,
GRHL1, NICOL1, LINC00933, MIR4259, TIMM13, TBC1D12, COX5A, ENSG00000272562, PTPN23, GRN, TMEM52, SWT1, AK6, OXA1L-DT, DNPEP, CDKL2, RNU6-7, FREM2, UBL7, LOC124903667, HOXA13, NIPSNAP2, AC242426.3, ABCB9, SOWAHB,
GGCTP1, RBPMS2, ABHD18, ADIG, LMAN1, LGALS3, ENSG00000227055, MIDEAS, TUBA1C, CYGB, ENSG00000274317, AP1S1, PIGC, HMG20A, NDUFAF3, RTL6, ENSG00000277782, SLC27A4, VPS8, AC013565.3, DNMT1, NANP, DARS1-AS1, ACTR6, RASGEF1A,
COL18A1, FAM3B, NOL3, CHCT1, CDS1, PRKAB2, ZBTB25, ENSG00000280161, ENSG00000279901, FAM86HP, NEDD4L, ENSG00000242147, ECI1, CTNNB1, RNVU1-3, TMEM53, VAMP4, BAZ2B, SLC7A6, ENSG00000261067, SCG5, SLC26A8, LYPLAL1-DT, ENSG00000266527, COX4I1,
TAF10, LINC03121, SULT2B1, ZNF652, ECE1, SLC44A2, EYA2, CTSV, ST20, SNHG1, HELQ, ZNF706, DPH5, EIF2D, BCL7C, ENSG00000236153, ZG16B, KLK6, ENSG00000197099, RPS28, AC022098.4, PANK1-AS1, HDAC5, AC048383.1, ACTMAP,
HEXB, ELP2, TNFRSF18, KIF1C, RASSF1-AS1, RUNX1T1, RPSAP31, ALKBH2, PSD4, OXSR1, VAMP3, AGR2, B3GLCT, TRADD, PGAP6, PACS1, ENSG00000267737, ZNF879, LINC01134, MYOT, CHIT1, MPPE1, KCTD21, CCNDBP1, C3orf38,
USP37, CASP7, LINC01016, ARHGEF3, F3, SNORD48, RILP, PPP1R3D, FAM168B, ETV3, PDS5A, FAM227B, DMTF1-AS1, MATCAP2, SACK1H, AC096920.1, MOB1B, RGS10, CLIP2, ENSG00000268230, AC011481.1, TPMT, PPHLN1, CREB3L4, ZNF213-AS1,
ENSG00000197182, S100A6, LYSMD2, FMN1, LINC00216, ACTR3C, ENSG00000275437, SSBP4, ENSG00000229616, MRPS33, FANCL, VWA3B, KIFAP3, OSR2, CLK2, NDUFV2, PTGR2, ITPR3, TSPAN3, TTC23L, PRIMPOL, RSPH3, ANAPC2, ZNF691, ATP6V0B,
CDK4, SCN4B, CRB3, STRADB, CNPY2, ENSG00000223935, ENSG00000224086, SORL1, HECTD1, SLC25A39, FRG1BP, PCNX4, ENSG00000267905, SPRY2, FANK1, ENSG00000271888, NR1H3, GIT1, LRIG2-DT, RN7SKP35, DYNLT4, ATRAID, PUSL1, ZNF354B, ARG2,
ZC3H7A, CCDC88C, COX18, SIVA1, ZNF614, ENTPD1-AS1, CCDC112, SNX5, HEXIM1, TMCO4, ENSG00000262304, MACROD1, ENSG00000269303, KIAA0586, EFHC1, SNX24, MAGOH-DT, LNPEP, RNFT1-DT, PTP4A1, TMC6, LINC02963, MBTD1, GMNN, TOB1-AS1,
TRIM6, ENSG00000236200, STPG1, NUDT17, ZNF296, MIR1255A, SPRTN, RAB8A, C11orf24, ENSG00000259251, SPAG9, TMEM37, ENSG00000242136, ARIH1, USP34, LRRC75B, AL161937.1, TP53BP2, CLMN, IVL, USP38-DT, LINC02611, IL5RA, ZBTB45, TEAD3,
AC098850.2, RMDN1, ZNF446, PLAAT3, AC133552.5, DDR1, RNU11, RIDA, MRNIP-DT, REL, DYNC2I2, RNF146, CLIC2, BSDC1, NIPSNAP1, ACSS2, DAP3, RNU6-1113P, LIMA1, PHF14, LOC107986951, POLR3C, IKBIP, YBX1, COPS8,
ZNF804A, EBAG9, ENSG00000251254, ENSG00000241990, LOC101927702, MYC, ANTKMT, ENSG00000271855, ENSG00000258077, ZFAND3, TRAK1, PHAF1, WDR4, ENSG00000230310, SEC24B-AS1, AKAP2, TRDD3, ZNFX1, VPS11, ROM1, POM121C, AC004839.2, FOXN3, ENSG00000266929, AC242426.2,
ENSG00000248275, PPP2R2D, TYW5, MIR4664, DSN1, BDKRB2, CIMIP2C, GPRC5C, ENSG00000277112, AC073964.1, PLA2G15, ENSG00000226652, RPL23AP5, MLECP1, ENSG00000244560, MIR3168, HSD17B4, ENSG00000230084, PPP3CB-AS1, TIA1, THAP4, CGN, MIR762HG, USP38, GLRX,
ANKRD11-AS2, GFM1, LINC01978, ENSG00000260892, DCK, LITATS1, CNOT12, AC099552.3, MIR203A, DEDD, IQCC, MET, ENSG00000184012, RBKS, CDC42EP3, RIPOR1, MPDU1, AC110285.6, AC135048.3, INO80D, SIMC1, ZNF843, ACP2, SPECC1-DT, AC109460.1,
AP3S2, PVT1, AC020659.2, AC020910.5, CCDC91, LINS1, QNG1, ENSG00000270378, TMEM170B, LOC105369728, ENSG00000248993, SUCO, STT3B, ENSG00000242073, MIR6737, RAB34, CHKB-DT, ATG4C, TMEM273, FAM3C, SFSWAP, C16orf95-DT, PRPF4, ATF2, MIR563,
IDH2, SCLY, ENSG00000259522, NEURL4, AC006974.2, SUCLA2-AS1, HOMER3, FGF13, AC005225.2, OGDHL, ENSG00000233491, SDF4, LARP4, GDF9, EFCAB10, PRANCR, TIMM22, HARS1, POLR3G, MRPL4, CHD9, ANKDD1A, TOE1, ZNF32, FNIP1,
NDUFB10, SETD4, SNHG28, ZDHHC4, DUSP2, GPBP1, ALKBH3, IGHD4-11, URGCP-MRPS24, SMAD2, AC010997.3, UNC93B1, PXDN, IRAK1, HCG25, ABL1, ENSG00000259826, SCN8A, CDNF, ATM, FKBP2, ENSG00000270997, FOXN3-AS1, SHQ1, HSPE1,
USP22, MRRF, LNCOG, GSR, KCTD21-AS1, MCRIP2, RHNO1, RRAS, ANKIB1, NRBP2, AGAP3, POMT1, PDSS2, FECH, ENSG00000257800, MIRLET7I, PPM1B, FAM110A, LINC00240, FNDC3B, PCBP4, SRSF2, KPNB1, AARS2, C7orf33,
ENSG00000267591, AC104653.2, TTYH3, CFHR3, ENSG00000158169, TXNL1, NMRAL1, SLC30A6, IDNK, TRAP1, MX1, FUT8, ZC3HAV1, ING1, SLX9, VEZF1, ESRRG, DRC9, TBKBP1, ALKBH4, RAD51B, TANC2, PARK7, AC084018.2, ISYNA1,
PJA2, GSTA4, APBB3, AL137856.1, UPF1, RTN4, ENSG00000274086, ENSG00000258690, DLD, PPP2R5C, MIR5684, AKAP7, ABCC1, RBM48, ENSG00000256950, DYNLL1, TRIM37, ENSG00000279525, FER1L4, DCAF12, BRD3, ENSG00000249846, TNRC6A, PCGF3-AS1, CARD8,
SLC25A42, PTPDC1, TRIR, OVOL2, ENSG00000224312, LARP4B-DT, AC027338.2, ENSG00000259459, SKIDA1, ENSG00000259164, NDUFA3, FBXO38, LRRC28, MANEAL, CHI3L2, SNX30-DT, YOD1, MID1IP1, AL592146.1, TTLL9, MEPCE, NAGLU, FRS3, PLXNB1, WDR49,
ENSG00000270419, CHFR, ENSG00000125695, LOC100996437, HSPE1-MOB4, CPSF4, NBEAL2, OSER1-DT, SNRPA, ENSG00000260669, ENSG00000233246, AC004241.4, MAP7D1, SMPD4, RAMAC, TMEM243, USP34-DT, PRSS48, STMP1, LENG8, FANCD2, UFSP2, AC084018.1, INTS6, PROM2,
POP5, POLR1C, SREBF2, NPR3, ENSG00000258205, REL-DT, GPRC5A, ENSG00000233272, CENPA, RABEP2, EXD1, DTNB, TBC1D3P1-DHX40P1, CDCA4, OAZ1, CRKL, MYO1B, PAX8-AS1, YARS1, CTNNBL1, SLC8A3, ALG1, AL122035.2, PNPLA1, U2SURP-AS1,
PEX14, TMED4, MRPS6, CSTB, NCF2, PPP1R21, SPATA12, MKNK1, PRKAG2, MVP, GABARAP, GAS6, ZMYM2, LOC101927914, SLC35B4, IGHD3-10, AFG3L2, MARVELD3, FDFT1, FAM217B, KCTD18, GLT8D2, CCDC24, HOOK1, EXOSC8,
TOR3A, CHRD, TMEM63A, AMER3, STMN3, SEMA3C, ZNF700, HSPD1, AL353708.3, APBB2, PMS2, LRRC45, TMEM121B, ARPC1B, PICART1, TRIM27, SPRYD4, RBBP8NL, LINC02614, GPATCH8, SHCBP1L, MRPL9, CHTF8, FAM131B-AS2, CLIC1,
ANKRD29, MIR759, ELOVL7, CFAP45, NEMP1, ENSG00000280916, NUDT6, ARHGAP19, LUC7L, ENSG00000236035, DNAH11, AL138831.1, COMMD2, ATXN1L, MTCO3P12, PIGR, GUSB, NRDE2, PLA2R1, TENT4A, STX16-NPEPL1, CBLL1, CTSH, SCN1B, MIR5093,
SPRED3, CPM, AL358933.1, ENSG00000272772, AC005100.1, PCTP, PPP1R10, RPS6KA5, TRIM26, KCNG3, NACC2, ZYX, AL358613.2, MYBL1, TGFA, SPOCK2, KYAT1, PARP9, RAI1, ALG8, ENSG00000233058, HNRNPA0, AMER1, ENSG00000260498, MCM3AP-AS1,
FSCN2, DUSP16, AC008250.2, PCBD2, AKT1S1, JARID2, ZBTB35, THRB, EPHA7, GALNT6, NADK, ENSG00000264668, FAM86B3P, NFKBID, ENSG00000220076, ALG5, MELTF-AS1, PMS2P4, EFHB, SLC25A15, MIR6811, ST20-MTHFS, APH1B, ISCA1, SLC7A6OS,
AQP3, ENSG00000176700, MPC1, RNF180, MANEA-DT, ACBD5, TEX30, ANGEL1, MAP1LC3B, MAN1B1, URGCP, ENSG00000267059, KLK8, F12, CTBP2, CACUL1, FAM120B, MZT2A, TPD52L2, BAMBI, ENSG00000186301, Z93241.1, TXNDC15, ENSG00000258251, ENSG00000280734,
DNASE1, WDR81, SOCS3-DT, LINC01298, NDUFV3, CAV2-DT, KLHDC10, SPINT1-AS1, APAF1, SALL4, DDX21, NELFA, SYT5, PDSS1, CDK9, ENSG00000130201, ENSG00000252850, WDR83, COPZ2, PRR7, XBP1, TMEM225B, ZCCHC2, SLC25A45, FAM161A,
CEMP1, FLNA, PREP, ENSG00000228323, ZSWIM3, FGD6, ENSG00000230322, MTFR1L, U2AF2, MAP2K1, GGT6, PRELID1, RNU6-1013P, SLF1, AC010205.1, MISFA, PRPF40A, ENSG00000280186, TMEM105, PYGB, ENSG00000267179, N4BP2L1, ENSG00000279491, ANKRD24, ENSG00000261759,
UGDH, MACROH2A1, EXOSC4, AL132712.1, TP53I11, ENSG00000279067, NTNG1, MEF2D, SYNE4, OXA1L, LINC00494, NFKBIZ, SLC4A8-AS1, TMEM210, CORO7-PAM16, VTRNA1-2, TRIM56, STX18-AS1, EPHA1, AC015712.1, BNIP1, AC015712.7, IPPK, CDS2, SELENOOLP,
AL161772.1, CCDC78, SNORD12C, ARRDC3, TMBIM1, TRRAP, CNIH2, POLR1B, ENSG00000250061, KLC2, BCL3, UVSSA, CEBPA, CUL3, NFIL3, VWA8-AS1, POLR1HASP, WFDC3, HMCN1, FBXL5, HAGHL, STX1A, RETREG2, CLCN6, TRMT9B,
SULT1A1, STAT2, CPEB2-DT, ENSG00000238250, HAUS1, SPATA24, CHMP7, TNFRSF11A, TBL1XR1, NCBP2AS2, EXOSC1, BHLHA15, ABHD13, IQANK1, AL512604.3, UBE2Q1, PLEKHG4, LOC93429, EVL, AIFM2, TIPARP, MIR9-1HG, CNOT2, SYNJ2, RNU7-154P,
VMP1, ZNF580, ZNF800, PSMD8, ST8SIA6, ENSG00000227540, SIGIRR, PPP6R1, ZBTB37, MGAT4A, AKAP10, SH3TC2-DT, CHMP1A, NBPF11, DOK7, SLC16A3, CDH8, TAF6L, SERPINB11, MT-TC, ZNF181, CD46, C1orf174, PRMT7, ENSG00000279412,
HSDL1, KRT19, PPP1R12B, SIKE1, TTC21A, DLEU2, ZNF205, AC104662.2, CDAN1, CNNM3, NFE2L3, AC100801.1, WDR53, PPAT, AC009088.3, CRIPT, AC011840.3, ENSG00000275981, FXYD3, ALKBH1, TGFBI, ENSG00000233937, UPF2, TMEM219, DPP3,
KBTBD2, ACSL3, MMAB, LACTB2-AS1, ZFAND1, NPM1, CCDC174, ADIPOR1, UBIAD1, BCKDK, ELMO3, ENSG00000279283, CLDN6, DTL, SAMD13, RXFP3, AC027449.1, FH, AC011815.1, UBL4A, MBLAC2, ATP6AP1, SLC35D4, RASAL1, ZNF672,
TFAP2B, STXBP1, CMTR1, SEPTIN2, FUOM, STAG3L5P, C7orf25, DMRT2, MYBBP1A, ISY1-RAB43, ENSG00000247317, MGST2, ZHX2, ENSG00000273217, RPS19, SLC38A10, VPS4A, TRUB2, WIPI2, UBE2A, RBBP5, PTPRT, ENSG00000272663, AHSA2P, MTHFR,
CUX1, SYMPK, PRKACA, AL157414.1, NUP98, AL354892.1, EXOSC7, LAMA3, RMDN2, MEST, ADAR, LARP1, MINDY3, SCAANT1, VPS13C, POLR1G, KAT6A, CLTC, NUB1, MACIR, PLOD3, PDIA4, ARID1B, UBAP1, ZNF165,
TBC1D8, ARFIP1, USP25, ENSG00000250247, REEP4, HMGN1P15, MDH2, SPPL2A, PDPR2P, DDX5, TJP3, AL133387.1, CACNA2D1-AS1, IGHD3-16, GUCA2A, OPLAH, PIEZO1, HLA-F, ENSG00000276609, ZBTB17, FBXO32, VPS4B, PIGW, SHARPIN, LOC124901506,
SIX5, AFTPH, DLGAP1-AS6, LDB1, TOMM6, AC008662.1, MIR618, OXR1, SMIM2-AS1, PITPNM1, SSTR2, CDC50B, NANOS1, PVR, AC005696.1, GNAQ, S100A14, BRI3, NAA30, MDC1, PEX16, UBC, ODAD3, SEPTIN5, DBI,
ZNF281, CCDC97, AGFG2, GRIP2, NR2F2, GSK3B-DT, YTHDF1, S100PBP, ENSG00000226944, TRAPPC14, C14orf39, CFAP65-AS1, TTC23L-AS1, EPAS1, DGKH, STIM2-AS1, ZNF740, APOA5, TRPM7, CDC42BPB, SELENOW, CCDC32, RPA3, NAA50, MRS2,
ENSG00000239523, ENSG00000283269, MEF2A, GGNBP2, IPO4, AURKA, ENSG00000236021, AC092567.1, SLC35G1, CNOT11, ANGEL2, RAB10, FBXO34-AS1, SUPT20H, ENSG00000243766, ENSG00000259347, AC145285.6, NELL2, SLC19A3, FOXP4, SNORA73B, CYB5R4, OLFM1, MAK, CHTF18,
ENSG00000245468, UEVLD, MIR1538, SUMF2, ELP5, ARHGEF1, TMEM14B, ALDH5A1, TSN, CPSF1, RIN2, IGSF3, ENTPD1, ENSG00000257848, DNAJB6, ZNF581, LOC124904048, LRRN1, PML, TFAP2C, ZNF219, RELA, TINAGL1, SGMS2, MSH3,
DHX36, DNTTIP1, UNC79, PIDD1, LINC01431, TMEM116, RPS27L, GAS5, ECI2-DT, DLGAP4-AS1, TPGS2, B3GALNT1, RELCH, AC073530.1, AP002812.3, MAP2K3, SYK, CRELD2, MAP7D3, PNPLA2, CGGBP1, ATG10, KIAA1671, ATP13A4, ENSG00000270719,
TZMP1, ENSG00000258186, ENSG00000237298, SMIM20, IQCH-AS1, RPL10P5, NUP42, ABCD4, AL021878.2, H4C1, TMC5, SYTL2, DTNBP1, TMA16, ENSG00000279393, ENSG00000261832, NXF1, KPNA5, ZER1, TMEM185B, AC009126.1, LRRC51, ENSG00000277830, MAN1C1, SLC16A9,
NAB2, FBL, LINC03143, MROH1, MAG, ABCB8, TSFM, ENSG00000186184, VCPKMT, ISY1, STRN4, ZNF652-AS1, NR3C1, ENSG00000230428, ZNF674, SBNO1, ACTR3-AS1, ENSG00000229016, KDELR3, UNC50, SPATA17, LTBP4, FIS1, STX18, HNRNPUL1,
RAB11AP2, SMAP1, RALB, ITGA10, ENSG00000253125, MTHFD1, METTL9, KANSL3, PARD3, VANGL1, PARP2, LOC124902769, ZCCHC8, ZFYVE21, ZFAND6, ENSG00000272657, Z97353.2, NFKB1, ALDH1L2, ENSG00000277013, HRH3, IER5L, CT62, SRRD, CHP1,
SYNPO, ENSG00000283234, NCOA1, HOXB-AS3, ATP8B4, SIK3, PSMA3, SAXO2, RCOR3, VEZT, ANKRD23, LOC107984195, LINC01484, KAT14, CEP89, TMEM9, AC112220.2, CRCP, CDC42BPG, NRP1, ENSG00000263293, LOC100505942, C2CD2, KMT5B, CHPF,
AC083843.2, MAEL, LMBR1L, ZP3RP, PREX1, FRMD6-AS1, CLK1, KPNB1-DT, TMCO6, DUSP15, MVK, SYF2, TMOD3, AK7, ZDHHC23, AKT2, SAT1, CPA4, CASP3, KPNA7, HSD11B1L, ENSG00000225511, FAAP20, ENSG00000198106, TNS1,
THOC6, GRAMD2B, ATP11A, GPD1L, MMEL1, LINC02193, PARD6B, BABAM2, PRKAR1A, ERMARD, NRIP1, ACACA, MCTP2, CHCHD3, TPM1, MICAL3, ELMOD2, SCUBE1, TPT1, LINC02620, AC090164.2, SLC35C1, TOB2, STRN, FAM209A,
ENSG00000270761, PPARA, ENSG00000270385, SNX1, KLHL22, RN7SL261P, PRICKLE2-DT, CDC42SE1, RGS19, GRIFIN, RNF128, MTCH2, CORO2A, LOC124900275, GALNT10, WDR77, ACTL10, NHSL1, MPDU1-AS1, RNA5SP21, ARHGEF10L, SPACA6, OAZ2, ENSG00000272086, CERS4,
ENSG00000250622, PTMA, MIR5694, SSR4, CHMP1B, SRGAP1, PLD1, FOXP1, C18orf32, TTL, PRR3, FAM181A, CCDC138, FGD4, OR10J6P, CNOT8, PTPRG, USP53, C1orf21, MAPK9-DT, SPAG1, ERBB2, SGO1, GALNT16, LINC01555,
ZNF438, FARP1, ATP10D, CRACR2B, SPATA7, SEPTIN10, ZNF808, NCK1-DT, CIB2, BRF1, OCEL1, BFSP1, ENSG00000214796, RN7SL812P, ENSG00000244879, LINC03008, TM2D3, RMC1, TESK1, CNR1, NUDT4, CASP9, BORCS7, ENSG00000275069, TNS2,
SEL1L2, ESCO1, CACYBP, ENSG00000273270, LOC124904890, GAA, FRAT1, PXMP4, SNORD42B, GPR158, SNRPG, ZMYND8, CCND1, RBAK, PSMD4, LINC03110, PCGF2, ALKBH7, ARFGAP1, ANKS6, RBAK-RBAKDN, UGDH-AS1, HNRNPK, RNU6-559P, AC144521.1,
DNAJC25, SLC16A13, LOC124903956, SPATA6, PANK3, POP7, SDHB, WASHC5, SMARCE1, KATNAL2, PFN2, SPATA2, EPHX2, BCAP31, CNNM2, TTC39A-AS1, ENSG00000255439, SMG7, ENSG00000267598, KREMEN1, RUVBL1, ADD1, ZCCHC24, LINC01703, RARG,
ENSG00000252211, NOM1, METTL2A, KLHL8, SLC25A6, ENSG00000227910, ENSG00000272762, ABHD6, LOC100419859, POGZ, MGME1, ARRB1, ENSG00000250522, SNHG4, RAD23B, SVIL-AS1, LOC124900430, CA11, TTC7A, ENSG00000249421, CCDC28B, SYT8, SHC1, AL121987.1, SEC24A,
NRXN2, INCA1, ENSG00000260443, SFTPD, PPFIBP1, PATJ, GTF2A2, INSYN2A, ATP5MG, LSM14B, ENSG00000246323, PIGO, RPLP1, PDZK1, AFG2A, UBR4, ARRDC3-AS1, MSL2, ENSG00000224467, PRDM10, PARP16, ATP5PB, WDR62, INKA2-AS1, PTPRCAP,
GALNT7, PTPRH, RASSF4, COQ7-DT, INTS6-AS1, LINC02875, HECTD4, TTLL12, EFEMP2, AC246785.3, EXD2, PPM1D, ARHGAP23, CD22, SLC48A1, GADD45G, PALM, RO60, SGSH, SRPK2, DNAH5, RPS6KA2, NRSN2, GRIN3A, MAP1LC3B2,
BRINP1, CLN5, ENSG00000237606, NDRG1, TFPI2, RNVU1-27, NEU1, TTC39A, AC093503.1, GLS2, FAM53B, KDM1A, PHC1, NEPRO-AS1, ENTPD5, UPP2, S100A11, ENSG00000265008, HIRA, EPCAM, ZSCAN25, RHBG, SHOC2, ENSG00000254762, MTMR10,
ENSG00000257865, TUBB6, AP003119.3, HMGN4, GALNT2, RNF103-CHMP3, ENSG00000246263, MAP2K5-DT, MRPL46, C19orf44, UQCR10, RANBP10, ARMH1, MIR4515, RNU6-450P, HSP90AA1, KHSRP, AC010504.1, CHDH, SPATS1, CCDC47, TTC41P, MTM1, GPHN, ZNF184,
RIMS2, GUCA1A, BLTP1, ANAPC7, PNPLA7, GGN, MAGOH, ENSG00000176933, SLIRP, ADIRF, TBL3, LOC105370103, PFKFB2, RNU6-416P, ENSG00000214900, MYEOV, LINC01271, METTL25B, MRM1, ENSG00000271200, G6PC3, ENSG00000225442, AC008268.1, GARNL3, AL360268.2,
PGRMC2, ENSG00000255568, MAML3, SEC62, ENSG00000216740, LINC01639, TRIP4, CBX3P2, HSD17B8, MAT2A, ARHGEF12, SF3B3, AL023803.3, ENSG00000229582, EHD2, TSKU-AS1, AFAP1L2, RABL3, KCNK10, PKN1, PHACTR2, AC025773.1, PCBP1-AS1, ENSG00000224043, ENSG00000227036,
ENSG00000204670, EPHB3, COPS4, DHCR7-DT, TNK2, UAP1, TMEM186, POLA2, LOC105379109, RRAGC-DT, ORC2, ZGPAT, RN7SL225P, NAALADL2, GPAT4, CBFA2T3, SOCS4, ENTREP3, ATXN7, AL589990.1, ENSG00000280277, OTUD7B, ARFGEF2, SYNJ2BP-COX16, CNPPD1,
NAPEPLD, PAICS, UMOD, ZNF785, MAMLD1, GCNT2, KMT5C, RPL13AP17, NUDT19, ATL2, OSBPL1A, IMPA1, AC027419.2, ZNF771, NALT1, PFKM, PKIG, TMEM11, AC099684.3, STK11IP, MDK, AC073957.1, ENSG00000237637, OSBPL6, THSD4,
N4BP3, WDR55, BLTP2, AGO2, SH3BGR, TMEM14A, RPL7P30, ATG5, SNRPA1, KCNJ11, NET1, HAGH, CYP3A7, SETDB1, EWSAT1, UTP4, SUN1, TSGA10, EDC4, EMC8, CRY1, DIP2A, SQOR, NIN, AC027315.1,
JUNB, RGS12, ENSG00000124593, CD274, GRM8, TMEM8B, ENSG00000235010, CTNND2, CRYZL2P, CFAP418, ENSG00000249572, ENSG00000260018, LINC01011, GMFG, ENSG00000260430, ENSG00000243621, AC011445.2, BOLA3, EFNA1, TMEM63C, ANKRD28, ENSG00000258244, RAB25, C8orf33, AC015802.4,
OSCAR, DPP7, NEIL1, BMPR1A, PEX13, CERK, TMEM209, AC254633.1, LINC01270, ENSG00000141979, FASN, NACA4P, CEPT1, CNOT9, PARP10, MAP2K2, NISCH, UBTF, RPL27P10, CAPZA2, ENSG00000259215, RF02164, POC1A, RAB3D, AL139824.1,
C14orf132, COLCA1, TRMU, STX16, PRCC, ENSG00000167774, STN1, BCDIN3D-AS1, SCAMP5, PUS7L, ENSG00000266184, LPP, TNPO2, DHRS13, AL136298.1, FANCA, ENSG00000230555, ACAP3, DSTN, CMTM8, RPS6KL1, RPL28, SMS, VARS1, TET1,
CLN3, SERINC2, MIR664A, DAAM2, TPRA1, MKRN1, DDHD1, ZFP1, HNRNPLL, PRUNE1, ALDH3A2, EXOC5, PDK4, STARD4, LOC100131496, USF2, MGAT1, HEXIM2-AS2, MTHFS, ACTR3, RANBP2, BAIAP3, RNVU1-21, CREBZF, MT-ATP6,
MGAT4B, DNAJA2-DT, ENSG00000274491, PHF10, FZD9, HSBP1, PLEC, LOC100289479, SFXN4, TMEM87B, PPM1L, B3GALT6, SMIM30, IGFBP6, SPNS1, UTP23, SNORA72, NLRX1, ENSG00000258566, TMEM161B, PPM1E, EFNA3, TUSC2, SEC13, AL121820.2,
ZC3H4, MIR6775, LOC389602, ZDHHC5, HORMAD1, FAM178B, MIEF2, P2RX4, SLC44A1, PDE8A, ARNT2-DT, PATL1, RN7SKP1, NAA50P2, FRMD8, STEAP4, CYP51A1, HDAC11, ARL6IP6, ENSG00000213236, UMAD1, ENOSF1, PSMD5, MAIP1, EBLN3P,
CKS1B, ABCC5, PPARD, CUL4A, PDCD10, ENSG00000257341, ETF1, RNF103, CD55, SLC14A1, AC116351.2, SLK, MIR550B1, TRIM9, TEN1-CDK3, ATG12, TMEM150C, BCL9L, ZFP36L1, YWHAZ, KRABD5, ITGAV, COX6B1, TTLL5, MLXIP,
ARL3, SOCS1, WASH6P, NIBAN2, GATA3-AS1, ENSG00000215483, CYP4F8, KLF10, BAK1, WDR59, BRAT1, SH2B1, PCSK4, UCA1, CCDC59, MIR4505, ZNF367, DLG4, TMED9, AMPD2, CTSD, SUGT1-DT, ANKRD16, MED12L, COMT,
CFL2, USP1, DUSP8, HM13, TBC1D8B, AC025048.1, PEAK1, PHLDB1, KDM6B, SLC45A4, TSSK3, NUBP2, ZBTB39, ADGRA1, EIF5, KANSL1, TMEM222, RNF145, DNAH17, RAB3IP, SERTAD2, CEP41, ADAMTS7, C19orf47, COQ7,
LOC124903101, UNC13D, EDEM1, RP1, ENSG00000253669, RPS7P10, M6PR, AC023509.3, GFAP, THEM6, CCT7, SETD2, SNAI3, AADAT, PART1, CDYL2, CNP, LAMC1, B3GNT3, LINC-PINT, PRPF40B, ENSG00000253959, LOXL1-AS1, SNED1, WDR72,
ENSG00000257839, AC012313.7, GBP2, PCOLCE2, NPC1, SLC43A2, LRRC37A5P, PROSER2-AS1, USP49, SOX9-AS1, ZMIZ1, FAM13A, RAB3IL1, ENSG00000270177, ZNF749, ERH, SHANK2, MRAS, NPRL2, SLC26A11, TRHDE, BCL7B, AP1AR, MYRF, ETNPPL,
HGH1, ENSG00000265888, APOF, ICE1, PALS1, GLRB, MTTP, LINC02868, ECSIT, TMCC1-DT, ENSG00000280303, RADIL, LINC00886, CCN5, CA5A, LLGL2, AC108751.4, ENSG00000200488, SLC1A5, LPIN3, LFNG, GFPT2, TMEM60, ZFHX3, CLCN3,
NOD1, CCDC122, ENSG00000254333, SFI1, PELO, ZNF564, ITGB1-DT, LMX1B-DT, RNF13, CIB1, SLC25A36, AC005759.1, IAH1, TBC1D4, TOMM40L, IGLV3-21, CD58, GNL1, PIM3, ARHGAP32, AL096814.1, DST, ENSG00000253823, HK2, PRICKLE3,
DIMT1, ZNF767P, ACAA1, PHACTR4, UACA, POLM, DENND4C, SIX2, STYX, UROS, TGILR, AL353152.1, CDC25B, NCOA4, VAV2, CEBPG, VASH1, MIPOL1, MYADM, AC092944.1, ENSG00000260572, SLC4A1, EIF2AK3, SNX10, AC074050.3,
LOC105370947, TBC1D8-AS1, COQ10B, LRRC3-DT, RN7SL147P, MAX, ZDHHC8, KCMF1, SRI, PACS2, BOLA3-DT, ENSG00000273015, TEX2, CENPO, AOPEP, GNAI1, RNU6-923P, XNDC1N, MICOS13, AL139288.1, TRIP10, DIAPH1, SNORD30, AHI1-DT, CD70,
ZBTB7A, ZNF527, ENSG00000228791, ENSG00000255121, TSEN15, NAMPT-AS1, IQCE, TMC1, ENSG00000255992, BATF, NME2, PAFAH1B3, ENSG00000263312, C9orf152, MGAT2, ATP8B1, GCAWKR, FBXO22, MRPS2, MUTYH, SNRK, DHX32, PARVB, SOWAHC, ADGRG1,
SYTL1, HEXA, CKAP5, LINC00160, ITGA1, ZDHHC20, NATD1, CASKIN2, MDM4, SOX13, CHMP3, ENSG00000115239, RNF31, RPL13P5, FITM2, ENSG00000262302, CHD4, ENSG00000261427, ARHGEF11, CGREF1, TOR1AIP1, ENSG00000259788, GRHL2-DT, KRT8, PIK3R5,
AC096649.1, PPFIA1, ENSG00000273796, AC009365.4, KANK1, UQCRB, TMEM127, MAPKAP1, NR2C2, SPATA2L, PSMD14, ZNF28, EFHD2, ENSG00000274760, ACOX1, LTC4S, CLDN3, SPATA18, RIC8A, PPP1R12A, CYTH3, ENSG00000277269, GATA3, EFR3B, SMPD1,
FAABTP, ENSG00000213888, MRC2, ENSG00000206120, LZTS2, LAMA5, SCARA5, PLCH2, CAMSAP1, RHOT2, SLC25A12, EHD4, CRYZL1, GEMIN5, NQO2, COA8, ENSG00000274922, IDH1, USP39, ADCY7, MADCAM1, LENG8-AS1, TMPRSS13, CHD1, PTBP3,
NAP1L1, LINC01686, TMEM168, DEF8, SLC26A4, TTYH1, ENSG00000203546, SIAH2, AFG1L, ENSG00000254066, SLCO3A1, SPR, ENSG00000275944, CYP3A43, HEG1, MAPK3, AC073842.2, CTDSPL2, ENSG00000279025, ETFA, STAG3, ENSG00000111671, CFAP96, LINC02453, NDUFB2,
PI4KB, RAB17-DT, LEMD2, TSEN34, SEH1L, TMEM198, FOXD1, PDLIM2, SPIN1, NUDT1, PHF21A, FAM133B, SKA1, ARL8A, EPC1-AS1, WDR11, ZBED5, NPLOC4, CCNT1, AGPAT2, LMX1B, ENSG00000205622, SNRNP35, MYO3B-AS1, FBXL8,
HRK, SEC11A, LOH12CR2, RNF2, NRG4, SRCAP, ATP6V0E2, CREM, AC069185.1, RRAGC, AL450992.1, RAB21, BIN1, DOCK4, ANKS1A, KLC4, MINDY2, ZDHHC11B, SCAND1, MEF2C-AS2, GDPGP1, RNF19A, ENSG00000178636, Z93930.3, TBCEL,
ZNF687, ZFP41, MBD6, CLUH, AC119427.1, HMGB1P34, PCGF3, FLVCR2, MYO18A, AFF4, NF1P6, MRPS28, ENSG00000232608, FDXR, STUB1, LINC01664, ANKRD17, AC020928.2, CCNP, TNNT1, TARBP2, SRD5A1, ENSG00000267278, LSM5, KCTD7,
PSME2, RAD9A, ACTG1, STXBP4, ECI2, MRPL36, TIMM9, MFSD11, DAB2IP, CCDC12, CYC1, USP7, FBXO4, CNGA1, GPR160, ENSG00000279407, BAIAP2L1, NIFK, ATP5MC2, ENSG00000258665, CLK4, LNCOC1, H3-3A, LINC01124, PICALM,
ENSG00000253631, AAGAB, KRT18, ZNF212, ZSCAN30, PPIC, TECPR1, EIF2AK1, PUM1, TLN1, ALDH3B1, FLYWCH1, PDE2A, ENSG00000283245, TPRN, ABCC11, LNX2, RNF139-DT, HEATR5A-DT, RAB5B, SLC39A6, LAMTOR2, ENSG00000273341, TRAF4, H2AZ2-DT,
ANKFN1, AC099343.2, TMEM64, IPO5, AC025262.1, NUDCD2, ARHGAP26, ENSG00000259301, DNAL1, NFASC, ZNF84, LOC101927269, LINC00365, AL359710.1, HIVEP1, AC010834.3, SNAP29, CYB5R1, AC245884.1, SRPK1, RRM2B, PITPNM2, DELE1, GNB4, ENSG00000227702,
FXN, SYPL1, ENSG00000260526, H2BP6, STARD10, BACE2, TRIM2, LGALSL, RHBDF2, AC104151.1, ENSG00000144785, LAMB4, GOLT1A, PIGO-AS1, CASC3, ENSG00000258325, ENY2, AC128687.2, SIX4, PRICKLE4, FAM216A, DAGLB, UBE2I, ENSG00000272273, IL4R,
UIMC1, GPCPD1, UBN2, ACOT8, BSG, AC090680.1, NEK2-DT, NDOR1, PGCKA1, ENSG00000272752, MEF2C-AS1, ENSG00000257252, ENSG00000258754, COA1, DNAAF1, PCNA, ENSG00000230641, MIOS, ZNF639, PCLAF, ENDOV, CYBA, KIF11, NSUN2, GUSBP2,
ALS2CL, SNORD15A, LY6E, LINC01255, PKP4, CAPRIN1, AL592295.4, RN7SL346P, PRKCZ, ARNT2, ENSG00000273155, SNORD13, TBC1D9, PARP6, MGAT5, STK38, MNX1, MCF2L2, FZD5, NEFHP2, FBXL13, HOXA5, GSK3B, PSTK, HDAC7,
UBE2E3, PSME3, UQCRC1, GNA13, VPS37C, NCAPG2, SHFL, OLMALINC, SKIC2, SLC27A2, SFMBT2, IFRD1, CBX5, RBIS, MRPL51, CXXC5, LINC00881, AL138762.1, DNAJC1, ENSG00000262660, POP1, INPP4B, PHLPP1, HSPA1A, ENSG00000235083,
ZNF252P, RNF213-AS1, PERP, TACR1-AS1, RHBDD3, PPP1R14B, CATIP-AS1, AC005304.1, NTN4, USP12, EPS8L2, NDUFB8P1, CT69, TXNDC5, MAPK6-DT, PIGT, HK1, RNU6-218P, DLX1, TLCD1, TTYH2, MT-TY, CPNE3, CAPNS1, MIR4653,
CFDP1, KDM3B, VPS50, PLEKHF2, NDUFA2, SLC5A3, LINC02130, TNS2-AS1, TBP, C6orf62, ZNF18, ENSG00000237361, FLOT1, MVB12A, ARHGAP4, LINC03015, AC118754.2, ENSG00000237848, FBXL16, ENSG00000282682, ISLR2, PKD2L2, PTBP1, UPF3A, RAC3,
ZC3H18, STAC, RN7SL608P, IPO11, PCDH1, ACTB, RGS3, CCDC86P2, SLC25A24, ABL2, FBXO45, ISG20L2, PRAG1, KIF15, ZNF473, KANK2, AL121790.2, MIR933, ARFGEF1-DT, ENSG00000279799, CANX, SCARNA2, CCDC71, TMEM40, JPH1,
MRPS31, CTSA, RNVU1-31, ATG16L2, ZNF254, PCBP1, NTMT1, CAST, NDUFA7, ENSG00000259709, ENSG00000267416, LTBP3, ADARB1, TEX14, SDAD1, AL359880.1, TNS1-AS1, VAV1, CUL4B, MTUS2, PTCD2, HYOU1, ITPKB, PAXIP1-DT, NBPF1,
ZBED3, PNRC2, BCAR3, RHOG, BCAS3, PRDM10-DT, TRIM11, ANXA5, AGBL3, FAM86EP, IQSEC1, ZBED8L, MIDEAS-AS1, LINC02869, ENSG00000228801, NDUFS2, RN7SL480P, ENSG00000249599, BZW1, KRT7-AS, ENSG00000259378, SPECC1L, ENSG00000261423, HLA-DMA, EIF2B2,
SCML2, RPL36AL, ISG20, EFCAB13, AL353801.3, ENSG00000250222, ZC3H6, DDX27, LOC101929494, THOC7, BTBD7, PTEN, MIR4519, ATP6V0C, RANBP1, HMGB1, LRCH4, DGKQ, TSNAXIP1, SUPT3H, NSUN5, ZNF891, PLIN2, AC022784.3, AC013726.1,
HSPB1, ENSG00000271040, ERMAP, IQCK, ENSG00000234695, TMEM106B, PDCD6IP, MRPL12, FANCI, RPS3, TACO1, NHEJ1, AF111169.2, SERPINB1, ATG4B, DALRD3, TSEN54, SLC22A4, TMED1, TBK1, PDLIM1, ENSG00000254286, SET, TAT, TMOD2,
DAAM1, ENSG00000278773, ENSG00000275634, SMAD6, ASNS, ENSG00000215154, SAXO6, FUZ, ADAMTS17, SLF2, ENSG00000269961, SLC16A6, MIR4513, DARS1, AP4M1, FBXO31, TULP3, SBNO2, ETFDH, ENSG00000255236, FBXL12, PHF20L1, ABCG1, TMEM79, OVOL1,
AKAP9, HOXA4, CENPN, MED22, ASCC2, MTRFR, SPATA33, GCHFR, ENSG00000267396, BICRAL, RAE1, ATG101, AL020996.1, CDK13, FIBCD1, MAPK8, MUC1, MRPS16, ADGRD2, ENSG00000174840, LINC00857, PDGFC, TRAF3, TRCR1, DDX59-AS1,
AP001269.4, RPL32, OR51G1, LYRM7, SLC2A4, ENSG00000270136, ZNF169, GATD1-DT, SEMA3F, ENSG00000277142, ANKRD10, FYTTD1, TNFRSF10A-DT, ZDHHC8BP, AL139317.3, HINT1, NRSN2-AS1, ENSG00000280987, UFD1-AS1, TMEM150A, ABHD11, FSD2, TM2D1, PAK4, LOC124907890,
SARDH, INTS5, RAB11FIP5, RPRM, RNA5SP146, AC009120.5, LINC02052, BOLA1, ACTR10, LEMD1, MMP24OS, CENPB, GRK6, MAPK9, LOC105369885, KLC1, LIF-AS2, AP5M1, NDUFB9, DICER1, TLK2, SPAG4
